taxis
Drosophila melanogaster, Gene Ontology annotations

The directed movement of a motile cell or organism in response to an external stimulus.

Identifier: GO:0042330
Synonyms: directed movement in response to stimulus
Parent terms: is a locomotion; part of response to external stimulus
Child terms with annotated genes: chemotaxis (39); energy taxis (18); gravitaxis (27); thermotaxis (18)
Aspect: biological process
Evidence codes: IBA biological aspect of ancestor; IMP mutant phenotype

Genes annotated directly (1):
- stum (stumble): involved in, IMP PMID:24626929; IBA

Further genes annotated to more specific terms (98):
ATP6AP2, beat-IIIc, bif, bnl, br, CCDC151, cdm, Cds, CG10543, CG30389, CG32100, CG34353, CG3857, CG6330, CG6867, Cka, Clic, Con, cry, Ddc, dlg1, Dop1R1, dpp, drl, Drl-2,
dsh, esg, fz2, Galphaq, Glt, Gr28b, Gycalpha99B, Hdc, hh, Hipk, HisCl1, Hmgcr, iav, l(3)L1231, lap, laza, lov, Lsp2, M6, nan, NetB, ninaE, Nmdar1, nmo, nonA,
norpA, Nup205, orion, ort, pain, Pdf, Pdfr, Pen, ple, Ptp69D, Ptth, Pvf2, pyx, Rac1, Rac2, rdgA, rdgC, Rh5, Rh6, RhoL, robo2, robo3, santa-maria, Sec15, Sema1a,
Sema1b, Sema2a, Sema2b, Sema5c, shep, slgA, sli, Sulf1, svp, Ten-a, Ten-m, tim, Timp, Tl, tor, TrpA1, unc-5, w, Wnt4, Wnt5, wun, wun2, yuri
